Organism: Homo sapiens
Source: Harmonizome dataset InterPro Predicted Protein Domain Annotations
Set type: protein domain
Association: protein-protein domain associations by sequence similarity to domain signatures
Measurement: association by computational motif search

Genes (12):
OSBP, OSBP2, OSBPL10, OSBPL11, OSBPL1A, OSBPL2, OSBPL3, OSBPL5, OSBPL6, OSBPL7, OSBPL8, OSBPL9

Gene list: Oxysterol-binding protein, conserved site
Link: https://www.ebi.ac.uk/interpro/entry/IPR018494
